Structure: ventral intermandibularis anterior
Species: Danio rerio
Database: Alliance of Genome Resources curated wild-type expression
Description: Is a mandibular muscle that attaches to Meckel's cartilage and functions during jaw closing.
Identifier: ZFA:0007008
Synonyms: intermandibularis anterior; ventral intermandibulari anterior
Parent terms: is a anatomical entity; is a muscle
Aspect: zebrafish anatomy

Genes expressed here (12):
- msc (musculin (activated B-cell factor-1)): (Larval:Protruding-mouth, RNA in situ) PMID:21347725
- actn3b (actinin alpha 3b): (Larval:Day 4, RNA in situ) PMID:19842183
- myod1 (myogenic differentiation 1): (Larval:Protruding-mouth, RNA in situ) PMID:26042028
- thbs4b (thrombospondin 4b): (Larval:Protruding-mouth, immunohistochemistry) PMID:24941943
- ttn.2 (titin, tandem duplicate 2): (Larval:Protruding-mouth, RNA in situ) PMID:12397114
- tnni1b (troponin I type 1b (skeletal, slow)): (Larval:Protruding-mouth, RNA in situ) PMID:19602390; (Larval:Day 4, RNA in situ) PMID:19602390
- actn1 (actinin, alpha 1): (Larval:Day 5, RNA in situ) PMID:22253474
- mdga2a (MAM domain containing glycosylphosphatidylinositol anchor 2a): (Larval:Protruding-mouth, immunohistochemistry) PMID:25572423
- myha (myosin, heavy chain a): (Hatching:Pec-fin, RNA in situ) PMID:24523292; (Larval:Protruding-mouth, RNA in situ) PMID:24523292
- smyhc2 (slow myosin heavy chain 2): (Larval:Protruding-mouth, RNA in situ) PMID:33958316; (Larval:Day 4, RNA in situ) PMID:18480160
- tnnc1b (troponin C type 1b (slow)): (Larval:Day 4, RNA in situ) PMID:18480160
- myhz2 (myosin, heavy polypeptide 2, fast muscle specific): (Hatching:Pec-fin, RNA in situ) PMID:24523292; (Larval:Protruding-mouth, RNA in situ) PMID:24523292
